Organism: Homo sapiens
Source: ChEA3 tissue library, muscle
Content: genes co-expressed with the factor in samples of this tissue

Co-expressed genes (300):
SYNE3, LVRN, ABCA6, GPAM, CHRDL1, MYCBP2, FZD4, KLB, ADIPOQ, ABCA8, FABP4, DOCK11, PLIN1, COBLL1, TRARG1, MRC1, CIDEC, TNXB, SASH1, CFD, LYST, PPARG, DGAT2, LEP, ABCD2,
SLC19A3, ECM2, CIDEA, LGALS12, PLEKHH2, GLYAT, FP325317.1, STAB1, ACVR1C, UTRN, TACR1, FCGR2C, TCF4, IL16, LYVE1, LIPE, PREX2, RBMS3, CSF1R, PLIN4, CILP, AOC3, NFIB, GSN, YES1P1,
DPT, TGFBR3, SGK2, SNTB2, TSHZ2, SCARA5, ARHGAP21, PDZD2, RP11-407P15.2, NOVA1, RBP4, PLAAT5, MS4A7, CDR1, LOC100421166, CYBB, PECAM1, CCN5, DNAH1, TACC1, C1QTNF7, ABCA9, NBPF19, GRK3, ABCA10,
MYOC, THRSP, DOCK2, CEBPA, SIGLEC1, PCK1, CYCSP23, MKLN1, SIK2, PLXDC2, ELMO1, ITPR2, DDX43P1, LPL, DENND4C, MS4A6A, PPP2R1B, CREBRF, TIMP4, NTRK2, IL10RA, PTPRS, CHD9, CEP126, SNX29,
VWF, AHNAK, AQP7, STARD9, ZFHX4, AZGP1, GPR34, STEAP4, CDC42BPA, LILRB5, FCHO2, VPS13C, DOCK8, EPB41L4B, ARHGAP20, OMD, RNF19A, CD209, MPEG1, SESTD1, PDE3B, DEFB132, KMT2E, SH3D19, NFIA,
PIK3R1, ANGPTL5, S100B, DDR2, EBF2, SNRK, PHC3, VSIG4, NR3C1, STAG1, CD302, KCTD9P1, SLC16A7, APBB1IP, ANKRD36C, APOL6, RP11-428I12.1, ANKRD12, RP11-459D20.1, STAT5A, AOAH, MCTP1, MON2, JAK1, VIT,
AC004911.2, FPR3, CBLB, CEACAMP1, GABRE, PTPRG, VKORC1L1, RETSAT, PAN3, ANKRD44, CD163, SYNE1, UVRAG, MS4A4A, EPB41L2, PRRX1, PTGDR, ANKRD36, VPS13B, TMEM37, EGFR, ITGAM, ANO2, FAM13A, ELK4,
INVS, NBEAL1, FCGR2B, RPS27P16, HBA2, ATP8B4, ADRA1A, CYP51A1P3, PURA, NBPF14, OGT, ATM, PDE8B, PRKAR2B, EVI2B, C1QB, CD36, GAB3, SBF2, C2CD2, PDE8A, SOS1, ZBTB20, SNX1, FGD2,
CDO1, CYTH4, DNM3, BHMT2, LATS1, SPARCL1, SERPINA15P, RP5-1052I5.2, RP11-274B21.1, BLTP1, TRPM7, CD84, TMT1A, ZNF559, GPX3, ARID4A, KMT2C, CALCRL, ENPP2, PARD3B, CPLANE1, TAF1, SYK, TLL1, CMAHP,
TBC1D12, MEOX2, UBR5, THADA, DMXL1, AOC4P, HBB, SLCO2B1, RP11-344G13.2, GALNT16, ACACB, ESYT2, NFAT5, RAPGEF5, MS4A14, NHSL2, AP000445.1, ANO6, HBA1, NOTCH2NLA, LIFR, INPP5B, ATP9A, NBPF9, FYB1,
TNRC6A, PKD1L2, SLC7A10, PSTPIP1, MAOA, ELMOD3, DENND4A, SP1, ADH1B, NKTR, FGD5, KMT2A, EEA1, TENT2, C1QC, C1QA, MNDA, ARFGEF1, NDUFB1, CRYBG3, ASH1L, CYBRD1, SHE, PLEKHM1P1, RNASE1,
PRG4, MYO9A, CC2D2A, DOCK4, CYP4V2, SELENOP, RP11-632K20.7, SLC9A9, DPYSL2, FBXL20, RUFY3, NCOA2, RUFY2, REV3L, ATL3, TAOK3, USP34, RAB30, DHFR2, LAMA3, MYO1F, C2CD5, FAT4, DIAPH2, CP

Transcription factor: EBF1 (EBF transcription factor 1)
